Gene set: Desmoplastic infantile astrocytoma
Species: Homo sapiens
Database: Enrichr library Rare Diseases AutoRIF Gene Lists
Set type: genes associated with a disease
Resource: https://amp.pharm.mssm.edu/geneshot/

Genes (18):
ALK, ATRX, BAX, BRAF, CASP3, CASP9, DONSON, EML4, FGG, GFAP, MARCO, MIB1, MIP, MKI67, PTER, SELENOT, SMS, TP53
